# GO0001714 endodermal cell fate specification

Organism: Homo sapiens
Source: miEAA, miRWalk GO mature

microRNAs (17):
hsa-miR-140-5p hsa-miR-34a-5p hsa-miR-34c-5p hsa-miR-145-5p hsa-miR-126-3p hsa-miR-335-5p hsa-miR-106b-5p hsa-miR-192-5p hsa-miR-215-5p hsa-miR-34b-3p hsa-miR-122-5p hsa-miR-429 hsa-miR-320a-3p hsa-miR-21-5p hsa-miR-522-3p hsa-miR-181a-3p hsa-miR-128-3p
